CD200R1 (Homo sapiens): relations recorded in curated interaction databases

CD200R1 interacts with ADIPOQ (IntAct/BioGRID) [PMID 32296183]; CD200 (IntAct/BioGRID/HPRD) [PMID 10981966, 12960329, 21982860]; CLDN19 (IntAct/BioGRID) [PMID 32296183]; COL1A1 (BioGRID) [PMID 26186194]; ERMP1 (IntAct/BioGRID) [PMID 32296183]; FUT8 (BioGRID) [PMID 26186194, 33961781]; GALNT15 (IntAct/BioGRID) [PMID 32296183]; MAGEB3 (BioGRID) [PMID 33961781]; MBOAT7 (BioGRID) [PMID 26186194]; NCR3LG1 (BioGRID) [PMID 26186194]; NINJ1 (IntAct/BioGRID) [PMID 32296183]; PCDH1 (BioGRID) [PMID 33961781]; POMT2 (BioGRID) [PMID 26186194]; PTCH1 (IntAct/BioGRID) [PMID 32296183]; PVR (BioGRID) [PMID 33961781]; SEZ6L2 (BioGRID) [PMID 33961781]; SFTPC (IntAct/BioGRID) [PMID 32296183]; SGTB (IntAct/BioGRID) [PMID 32296183]; TCP10L2 (BioGRID) [PMID 26186194, 33961781]; TNFSF9 (BioGRID) [PMID 33961781]; TNPO2 (BioGRID) [PMID 26186194]; ULBP3 (BioGRID) [PMID 33961781].